anp
Homo sapiens, Harmonizome dataset GeneRIF Biological Term Annotations

Set type: biological term
Association: gene-biological term associations from literature-supported statements describing functions of genes
Measurement: association by literature curation

Genes (28):
PLD2, NOS3, AQP3, NPPB, INS, PRKG1, ARHGEF2, TRPC6, UTS2R, MAPK14, DUSP1, CRH, CORIN, NPR1, OXT, PNOC, NPPA, NPPC, NPR2, CYBB, ADM, NPR3, RAC1, MMP9, CD34,
PRKACA, RAPGEF3, NOS2
